Transcription factor: ASCL1 (achaete-scute family bHLH transcription factor 1)
Species: Homo sapiens
Database: ChEA3 tissue library, cervix
Content: genes co-expressed with the factor in samples of this tissue

Co-expressed genes (300):
EVX2, C1QL2, MEDAG, SERTM1, PLAAT5, TAC1, AC009237.2, MSX2, AC026369.1, LIMS4, FGF7, PWWP3B, HOXD13, COL1A2, CD248, PGM5P4, VGLL2, B3GALNT2P1, RBM24, TWIST2, GSC, GEM, DACT1, FAM162B, WT1,
EVA1B, FAM90A20, GVINP2, TMEFF1, ADAMTS1, CLDN23, RET, METTL24, LRCH2, IRS1, RP11-578F21.10, WNT2, HSPB2, TMOD1, FBLN1, COL14A1, MXRA8, SPHKAP, DIRC1, RP11-11A9.2, POMC, PRRX1, DCN, COL24A1, SNX9,
HOXA13, C1QTNF5, VAT1L, SNAP91, MTCL3, PCDHGA2, GAS1, TMEM252, PCDHGB4, SPON2, DIXDC1, PAM, TIMP2, HFM1, CYBRD1, ANGPTL2, NDN, DCAF12L2, PCDHA3, CNRIP1, HOXD12, MMP2, PCDHGA3, CTSK, GPC6,
TACR3, C1S, PCDHB3, PLPP4, NIPAL2, OSR2, EIF2AP4, PCDHGA12, CTD-3018O17.5, AGTR1, SMPDL3A, TSHZ1, CPXM1, PCDHGB7, KERA, SLC2A10, RP11-137N23.1, HEPH, BCL2L10, ADAM33, NLGN1, SFRP1, AXIN2, DBX2, RNF144A,
RHOQ, C1R, ATOH8, FAM131B, CEMIP, PCDHGB2, RSPO1, LUM, CXCL12, RXFP1, CALD1, PTGER2, BRINP1, MRAS, PDGFRA, H2BW2, PCDHB5, ELFN1, PDZRN3, SERPINF1, RAB23, STON1, KANK2, GPR161, FAM20A,
PCDHA13, WBP1L, ITM2B, TMEM132D, MAN1A1, PCDHA6, AKAP19, MASP1, HSD17B14, CNTN6, ADAMTS5, SLC7A8, CTSO, XG, TPST1, OR13E1P, SERP2, HSPB6, RP5-981L23.2, TMEM204, FMOD, COL6A3, MICU3, LRFN5, GTF2IP4,
SOBP, PBXIP1, GADD45G, S1PR3, TMEM215, MAGED4, GPNMB, MAGEH1, PAMR1, RP11-798K23.5, EMILIN1, ZEB1, SELENOP, LOC100421166, XPNPEP2, CDO1, MYZAP, DOK5, AMOT, MAGEC3, MAPK10, SSC5D, FAP, UBQLNL, PF4V1,
SH3PXD2B, WIPI1, RAD21L1, PCDHB7, TCEAL2, MAGED4B, PCDHGA11, KCNK2, KCND2, SAP30L, MAP1A, TCEAL7, TWIST1, TMEM100, ANPEP, TMEM35A, NOL4, SALL1, GNA14, PCDHA8, ABCA6, HAND2, TMEM150C, MKX, TBC1D3E,
PIGFP1, CAPN6, RP11-312P21.2, EFEMP2, OLFML3, PLPP1, ZNF521, PCDHA7, FNDC4, CATSPERT, TMEM196, PCDHGB3, NEFM, SLC40A1, DPP4, PENK, RP11-578O24.2, PDGFD, CLMP, BEND6, PURG, HGF, ZCCHC24, LRRC66, COL6A2,
GTF2A1L, ANKRD26P3, LL0XNC01-240C2.1, PTGFR, NFATC4, HYDIN2, ADAMTS7, MDFIC, TMSB15A, TSHZ3, SGIP1, CNTN4, FOXO1, CORO2B, FRZB, APPL2, CDH11, RFX8, DDAH2, PALLD, TRPC3, TMEM200A, RBMXP4, ZMAT4, PKIG,
SEMA3C, SPATA22, HSPE1P26, MITF, OLFML2B, CRHR1, PARVA, GRIA3, HS3ST5, RSPO2, SPOCK1, CYS1, KIF3C, PROS1, CTSF, C19orf18, GSTA4, C14orf132, ZNF502, PKD2, NBL1, RP11-974F13.1, TCEAL5, CTHRC1, RP11-703I16.3,
HPSE2, SERPING1, GPRASP2, ZNF454, ISLR, TP53INP2, RASSF3, TENM4, THBS2, ARMCX1, TSHB, USP9YP21, ACSS3, WWTR1, MAF, LRRN1, PCDHA1, MAP1B, ID4, SLC2A12, ANTXR1, LRRN4CL, PCDHGA4, PTGDR, ZNF840P
